GO term: VCB complex
Species: Macaca mulatta
Database: Gene Ontology annotations
Description: A protein complex that possesses ubiquitin ligase activity; the complex is usually pentameric; for example, in mammals the subunits are pVHL, elongin B, elongin C, cullin-2 (Cul2), and Rbx1.
Identifier: GO:0030891
Synonyms: pVHL-elongin C-elongin B complex; VHL complex; von Hippel-Lindau tumor suppressor complex
Parent terms: is a cytoplasmic ubiquitin ligase complex
Aspect: cellular component
Evidence codes: IBA biological aspect of ancestor; IEA electronic annotation

Genes annotated directly (4):
- A0A5F8A1N8: part of, IBA
- ELOB (elongin B): part of, IEA; IBA
- F6XRN0: part of, IBA; IEA
- VHL (von Hippel-Lindau tumor suppressor): part of, IBA
